Relations of Saccharomyces cerevisiae KXD1 in curated interaction databases, through Pathway Commons

KXD1 interacts with CCR4 (BioGRID) [PMID 29158339]; SLF1 (BioGRID) [PMID 22271760]; SPC24 (BioGRID) [PMID 22875988]; SSA1 (IntAct) [PMID 19536198]; VPS41 (BioGRID) [PMID 25971802].